transmembrane receptor protein tyrosine kinase activity
Dictyostelium discoideum, Gene Ontology annotations

Combining with a signal and transmitting the signal from one side of the membrane to the other to initiate a change in cell activity by catalysis of the reaction: ATP + a protein-L-tyrosine = ADP + a protein-L-tyrosine phosphate.

Identifier: GO:0004714
Parent terms: is a protein tyrosine kinase activity; is a transmembrane receptor protein kinase activity
Aspect: molecular function
Evidence codes: IEA electronic annotation

Genes annotated directly (1):
- DDB_G0285463 (CZAK family protein kinase): enables, IEA
